Organism: Homo sapiens
Source: TFLink, small- and large-scale evidence

Targets (1347):
AASDHPPT, ABAT, ABCA7, ABCC8, ABCF1, ABHD14A, ABHD14A-ACY1, ABHD14B, ABHD5, ABI2, ABLIM2, ABR, ABT1, ACADL, ACD, ACER3, ACO1, ACOX2, ACTN2, ACTR3, ADAP2, ADGRA2, ADGRF3, ADGRG3, ADNP2,
ADORA1, ADPGK, AFMID, AGBL4, AGER, AGL, AGPAT3, AGRN, AK1, AK5, AKR7A2, ALDH16A1, ALDH18A1, ALDH1A2, ALDOA, ALG10B, ALKBH3, ALOX12B, ALS2, AMD1, AMDHD1, AMOTL2, ANAPC16, ANAPC5, ANGEL2,
ANK1, ANK2, ANKAR, ANKRD12, ANKRD13D, ANKRD16, ANKRD28, ANKRD40, ANLN, ANO8, ANP32A, ANXA2, AOC1, AP3S1, AP3S2, APBA1, APBB3, APC, APC2, APEH, ARB2A, ARFGAP2, ARFGEF1, ARFGEF2, ARHGAP1,
ARHGAP40, ARHGAP42, ARHGEF10, ARHGEF19, ARHGEF7, ARID2, ARID3A, ARID4B, ARL14EP, ARL4C, ARL6IP1, ASCC1, ASGR1, ASXL1, ATF7, ATF7-NPFF, ATG12, ATG4D, ATG7, ATP10D, ATP13A1, ATP13A2, ATP2B1, ATP5PD, ATP6V0D1,
ATPAF2, AURKAIP1, B4GALT4, BACH2, BAIAP3, BAP1, BARX1, BBS4, BCAR1, BCAS4, BCL2L1, BCO2, BIRC6, BIVM, BLOC1S6, BMP7, BMPER, BNIP1, BOC, BRD3, BRD4, BRD9, BTBD2, BTF3L4, BTN1A1,
C12orf76, C19orf12, C19orf47, C1orf159, C1orf74, C1QTNF12, C20orf141, C3orf38, C6orf136, C8orf82, C9orf43, CA5B, CAAP1, CACNA1A, CACNA1G, CADPS, CALCB, CAMLG, CAPN14, CARNMT1, CASKIN2, CASP7, CASZ1, CATSPERG, CBLB,
CBLN3, CCAR1, CCDC106, CCDC142, CCDC146, CCDC159, CCDC171, CCDC178, CCDC183, CCDC3, CCDC38, CCDC57, CCDC66, CCDC77, CCDC8, CCDC88C, CCDC91, CCDC93, CCN3, CCNG1, CCNT1, CCNT2, CD177, CD200, CD209,
CD37, CD46, CD68, CDC42EP4, CDC42SE1, CDH24, CDHR1, CDHR2, CDIP1, CDK5RAP1, CDKL2, CDKN2A, CEBPG, CECR2, CEMIP, CENPT, CENPU, CEP15, CEP192, CEP85, CERS2, CETN3, CFAP144, CFAP276, CFAP298,
CFAP298-TCP10L, CFAP57, CFL1, CGGBP1, CHAC1, CHAMP1, CHCT1, CHFR, CHGB, CHMP1B, CHMP4B, CHRM1, CIMAP1C, CISD1, CIT, CITED2, CIZ1, CLBA1, CLEC11A, CLK2, CLN3, CLN6, CLSTN1, CLUL1, CMC1,
CMPK2, CMTR2, CNIH3, CNN3, CNRIP1, COL4A1, COMMD4, COPS3, COPS4, COQ8B, CORIN, CORO2B, COX16, COX7C, CPAMD8, CPAP, CPLANE1, CPLX2, CPNE1, CPNE8, CPSF1, CPXCR1, CRACR2B, CRAT, CREB3L4,
CRHR2, CRKL, CROCC, CROCC2, CSK, CSNK1G1, CSPG4, CTSB, CUL1, CUL2, CUTA, CUX1, CXXC1, CYP17A1, CYP24A1, CYP2E1, CYP2F1, CYP2S1, CYREN, DAAM2, DAB1, DAD1, DAP3, DAZAP2, DBNL,
DBP, DCAKD, DCLK1, DCLRE1B, DCLRE1C, DCPH1, DCTN2, DDHD2, DDX21, DDX31, DDX41, DDX47, DEAF1, DEGS1, DENND1C, DENR, DGKA, DGKD, DIAPH1, DIS3L2, DISC1, DIXDC1, DLAT, DLEU1, DLL3,
DMAP1, DNAAF5, DNAI1, DNAI4, DNAJC25, DNAJC25-GNG10, DNAJC3, DNAJC6, DNASE1L2, DNM1, DNM2, DOLPP1, DORIP1, DPCD, DPEP1, DPF1, DPM3, DPY19L3, DRC4, DRC8, DRG2, DTD1, DTNBP1, DTWD1, DXO,
DYRK1B, E2F3, E2F8, EAF1, EAPP, EARS2, EBF2, EBNA1BP2, EBPL, ECD, ECI1, EEF1A2, EEF1D, EFCAB14, EFCAB7, EFR3B, EGLN2, EHD3, EHHADH, EHMT1, EIF2D, EIF3F, EIF4E1B, EIF4EBP3, EIF4G3,
EIF5, EIF5A, ELAPOR1, ELF1, ELFN2, ELL2, ELL3, ELOC, ELOVL5, EMC4, EMID1, EML3, EMX1, ENO3, ENPP3, ENTPD2, ENTPD6, EOLA1, EPB41L3, EPHX1, EPS8L2, ERBB2, ERCC6, ERF, ERICH6,
ERLN, ERRFI1, ERVK3-1, ESR2, ESYT1, ETFB, ETNK1, ETV3, ETV5, EXD3, EXO5, EXOC3, EXOSC3, F8, FAM111B, FAM117A, FAM149B1, FAM169A, FAM222A, FAM227B, FAM228B, FAN1, FAR1, FASTKD5, FBXL19,
FBXL20, FBXO22, FBXO27, FBXO36, FCHSD2, FCN2, FDFT1, FER, FGF1, FGF13, FGFR1OP2, FGGY, FHAD1, FHOD1, FIBCD1, FICD, FIRRM, FKBP1A, FKBP9, FNDC3B, FNIP1, FOXD3, FOXF1, FOXG1, FOXJ3,
FOXL1, FRA10AC1, FRAS1, FRMPD4, FSAF1, FUNDC2, FUT4, FYCO1, G3BP1, GABBR1, GABPB1, GABPB2, GALK1, GALNT1, GALNT2, GARRE1, GAS7, GATAD1, GBA1, GCC2, GCLC, GDNF, GEMIN5, GEMIN8, GFI1B,
GFPT2, GGPS1, GGT6, GHITM, GID4, GIN1, GIPC1, GLMN, GLT1D1, GMEB2, GMPPA, GNAL, GNAS, GNG4, GOLGA7, GOLPH3, GOPC, GP6, GPBP1L1, GPC6, GPM6B, GPR146, GPR161, GPRIN3, GPS2,
GREM1, GRM8, GSDMB, GSR, GTF2I, GTF3C3, GTPBP3, GUCA2A, GULP1, HACD3, HACL2, HAUS3, HAUS7, HDAC1, HDAC7, HDGF, HDIP1, HECTD2, HERC4, HGSNAT, HIF3A, HINT1, HK2, HLA-C, HM13,
HMGB1, HMGCLL1, HMGN4, HNRNPL, HNRNPM, HNRNPR, HOOK1, HOOK3, HOXB3, HPS4, HRK, HS3ST3A1, HS3ST3B1, HSP90B1, HSPB1, HTR1B, ICA1, ICA1L, IDH1, IDH2, IFI6, IFT20, IGDCC4, IGFLR1, IL15RA,
IL27RA, IL32, IL5RA, IL6R, IL9R, IMPA1, ING2, ING3, INHBE, INO80C, INO80D, INPP4A, INTS11, INTS13, INTS14, INTU, IPO5, IPO8, IQGAP2, IQSEC2, IRAK1BP1, ISL2, ISLR2, ISY1, ISYNA1,
ITGAE, ITGB3BP, JPH4, KALRN, KANSL1, KAT6B, KBTBD3, KCNA1, KCNAB1, KCNK1, KCTD13, KCTD15, KCTD2, KDM5A, KDM6B, KHNYN, KIAA0232, KIAA0930, KIF21B, KIF9, KLF13, KLF4, KLHL27, KPNB1, KRR1,
KRT32, KRT86, KRTAP5-5, KRTDAP, KY, KYAT1, L3MBTL1, L3MBTL3, LAMA4, LAMB1, LAMP1, LAMTOR5, LARP4, LARP7, LAT, LCOR, LGALS3, LGI1, LGMN, LGR6, LIG4, LILRB4, LIM2, LITAF, LIX1L,
LMNB1, LMTK1, LPCAT3, LPP, LRIG2, LRP3, LRRC20, LRRC32, LRRC34, LRRC49, LRRC8A, LRRC8E, LRRFIP1, LSP1, LTBP4, LYPD5, LYPLA1, LZTS2, MACROH2A2, MAD1L1, MADCAM1, MAFK, MAGIX, MAN1C1, MAN2C1,
MANEAL, MAP3K10, MAP3K11, MAP3K12, MAP3K14, MAP3K21, MAP3K7CL, MAP3K9, MAPK1IP1L, MARCHF2, MARCHF6, MAX, MCCC1, MCCC2, MCM3AP, MDM2, MDM4, MED23, MED26, MEF2C, METTL21A, METTL4, METTL9, MEX3C, MFAP4,
MGAT4A, MGAT4B, MGLL, MGRN1, MIA2, MICAL1, MIDN, MIEF2, MIR9-1HG, MIS18BP1, MISP3, MKLN1, MKNK2, MLF2, MLXIPL, MMP13, MMP14, MMP25, MNMIP1, MORC2, MORC3, MPC1, MPI, MPO, MPPED2,
MROH5, MRPL28, MRPL41, MRPL44, MRPL50, MRPL55, MRPS12, MRPS17, MRPS2, MRPS21, MRPS31, MSL2, MSMP, MSRA, MSX1, MT-ND4, MT-ND4L, MT-ND5, MTA1, MTCL1, MTERF4, MTF2, MTG1, MTHFD1, MTHFR,
MTIF3, MTMR9, MTR, MTRR, MUS81, MYBBP1A, MYCBP2, MYLK, NAA15, NAA30, NADK, NADK2, NAE1, NARF, NAV1, NCBP2, NCBP2AS2, NCKAP1L, NCOA2, NDC80, NDRG2, NDUFA13, NDUFAB1, NDUFAF1, NDUFC1,
NEDD1, NEIL1, NEK5, NEMP1, NEO1, NEU1, NFATC4, NFIA, NFYC, NIM1K, NIPSNAP2, NKAP, NKPD1, NMNAT3, NOAZFP, NOL4, NOL9, NOTCH1, NOTCH3, NPHP4, NPLOC4, NPM3, NR1I3, NR2E3, NR2F1,
NT5C2, NUDT14, NUDT15, NUDT3, NUF2, NUP62, NUTF2, ODAD3, ODF4, OGG1, OMA1, OSBP2, OSBPL11, OSM, OTUD5, PA2G4, PACRG, PACRGL, PACS1, PAFAH2, PAM16, PAOX, PARD6A, PARP16, PARP2,
PCBP4, PCGF5, PCK1, PCK2, PCLAF, PCYT1A, PCYT2, PDCL3, PDE11A, PDE9A, PDGFA, PDK2, PDLIM7, PDPR, PDXDC1, PDXK, PEAR1, PECR, PEPD, PEX11G, PEX39, PEX5, PFAS, PFN1, PGAP6,
PGBD3, PGGT1B, PGM2, PHAF1, PHF21A, PHF3, PHOSPHO1, PIAS4, PIERCE1, PIEZO1, PIF1, PIGK, PIGN, PIH1D1, PIK3CA, PIKFYVE, PINK1, PIP4K2A, PIP5KL1, PITHD1, PIWIL4, PKD2L1, PKIG, PKMYT1, PLAAT3,
PLAUR, PLCD1, PLCG2, PLCL2, PLD3, PLD4, PLEKHG5, PLEKHH2, PLEKHM1, PLK1, PLK2, PLK5, PLPP2, PLPP7, PMEPA1, PML, PMM2, PNMT, PNPLA7, POFUT3, POGLUT3, POLDIP3, POLE2, POLE3, POLE4,
POLL, POLN, POLR3A, POLR3B, POMP, POP4, PPIH, PPIP5K2, PPM1F, PPM1J, PPP1R18, PPP1R21, PPP2R2A, PPP2R3B, PPP4C, PPP6R1, PRAME, PRB2, PRCC, PRKAG2, PRKAR1A, PRKCSH, PRKN, PRMT1, PRND,
PRPSAP2, PRR14, PSMB4, PSMC3IP, PSMD3, PSMD6, PSMD8, PSME3, PSPN, PTCH2, PTPN11, PTPN13, PTPRK, PWWP3A, PXDN, PYCR2, PYM1, QTMAN, RAB11A, RAB34, RAB4B, RAD23B, RAD51D, RAD52, RAI1,
RAI14, RASA1, RAVER2, RBBP5, RBM12, RBM19, RBM42, RBM48, RBM6, RC3H1, RCAN1, RCHY1, RCOR3, RDM1, RELCH, RELT, REPS1, REST, REV1, REXO4, RFTN1, RGMB, RGS5, RHBDL1, RHOC,
RILPL1, RILPL2, RIPK3, RIPOR1, RLF, RMND1, RND3, RNF10, RNF126, RNF145, RNF170, RNF215, RNF217, RNF32, RNF40, RNPEP, ROBO1, RPA1, RPGRIP1, RPH3AL, RPL27, RPL27A, RPL37, RPL38, RPL4,
RPL6, RPN1, RPRD1B, RPS19, RPS27, RPS27L, RPS6KA4, RPS7, RSAD2, RUNX1, RUSC1, RUVBL1, RWDD2A, RXFP4, SAGE1, SAMD11, SAMD4B, SAP30L, SAR1B, SARS2, SCAND3, SCGB2B2, SCN8A, SCO1, SCRN3,
SDC1, SDCBP, SDCBP2, SDHAF4, SEC14L1, SEC14L2, SEC22B, SELENOH, SELENOI, SEMA3A, SEMA4B, SEMA6A, SENP6, SEPTIN5, SERF2, SERPINA6, SERPINB1, SF3B6, SFTPA2, SFXN1, SH2D5, SH2D6, SH3GL1, SHB, SIAH1,
SKIC8, SLAIN2, SLC11A2, SLC12A7, SLC22A16, SLC22A17, SLC22A23, SLC24A1, SLC25A30, SLC35A3, SLC35A4, SLC35E4, SLC39A3, SLC41A3, SLC43A2, SLC44A1, SLC4A1AP, SLC5A8, SLC66A1, SLC66A3, SLC7A6, SLC9A5, SLC9A7, SLK, SLX9,
SMAD4, SMARCD2, SMG5, SMYD4, SNCAIP, SNRPB, SNX11, SNX13, SNX31, SOAT1, SOX13, SOX3, SP1, SP140, SPACA5, SPACA6, SPANXB1, SPATA33, SPEF2, SPESP1, SPOCD1, SPOCK2, SPPL2B, SPTAN1, SPTBN4,
SQSTM1, SRCAP, SREK1, SRP14, SRP54, SRPRB, SRRM2, SRRT, SRSF9, SSC5D, ST14, ST6GALNAC6, STARD3NL, STARD5, STAT3, STAT4, STK10, STK11IP, STK24, STOX2, STRN3, STUM, STX1B, STXBP2, SUB1,
SULT1A2, SULT2B1, SUPT16H, SUPT7L, SV2B, SYNGAP1, SYNGR2, TAC1, TACO1, TAF13, TAF15, TAF1A, TAFA2, TAGLN2, TAL1, TALDO1, TAOK2, TARS2, TAS1R1, TASOR2, TBC1D19, TBC1D26, TBC1D9B, TBCA, TBCD,
TBP, TBPL1, TCEA3, TCEANC, TCF3, TCF7, TDG, TEFM, TENT5C, TEX22, TEX46, TFEB, TFRC, TGFA, TGFBR3, TGS1, THAP10, THAP6, THAP8, THRA, TIE1, TIGD6, TIGIT, TIMM50, TIPIN,
TK1, TLCD5, TLE7, TLNRD1, TMA16, TMBIM4, TMC4, TMEM127, TMEM169, TMEM184C, TMEM186, TMEM225B, TMEM242, TMEM275, TMEM40, TMEM41B, TMEM43, TMEM59L, TMEM68, TMEM69, TMEM70, TMEM79, TMT1B, TMTC2, TNFAIP1,
TNIK, TNKS, TNNI1, TNPO1, TNPO2, TOB1, TOB2, TOMM40, TOP3B, TOR1AIP1, TP53, TPBG, TPK1, TPPP2, TPRA1, TRAFD1, TRAJ29, TREX2, TRIM24, TRIM31, TRIM52, TRIP10, TRIP12, TRIP13, TRIP4,
TRNT1, TSC1, TSEN54, TSN, TSSK3, TSSK6, TTC23L, TTC28, TTC3, TTF2, TTI1, TTI2, TTLL3, TXNDC12, TYK2, U2AF2, UBA1, UBE2D3, UBE2Q1, UBE4B, UBFD1, UBN2, UBOX5, UGT3A2, UGT8,
ULBP1, ULK1, UNC13D, UQCC6, UQCRC2, URI1, USP15, USP30, USP32, USP8, USPL1, VDAC1, VDAC2, VGLL2, VGLL4, VIRMA, VPS13B, VPS26C, VPS51, VTA1, VWA8, WAPL, WDFY1, WDR11, WDR24,
WDR31, WDR36, WDR5, WDR62, WHR1, WLS, WNT7B, WRAP53, WSCD2, WT1, XPO5, XYLT1, YAP1, YBEY, YOD1, YPEL4, YTHDC2, YTHDF2, YY1AP1, ZBTB1, ZBTB25, ZBTB26, ZBTB35, ZBTB45, ZC3H10,
ZC3H6, ZC4H2, ZCWPW1, ZDHHC12, ZDHHC14, ZEB2, ZFP14, ZFP28, ZFP30, ZFP36L1, ZFP82, ZFR, ZGRF1, ZKSCAN4, ZKSCAN8, ZMAT4, ZMPSTE24, ZMYM1, ZNF100, ZNF134, ZNF146, ZNF155, ZNF16, ZNF160, ZNF180,
ZNF182, ZNF189, ZNF217, ZNF221, ZNF227, ZNF233, ZNF234, ZNF248, ZNF254, ZNF260, ZNF274, ZNF284, ZNF292, ZNF302, ZNF331, ZNF334, ZNF337, ZNF33A, ZNF345, ZNF37A, ZNF382, ZNF383, ZNF384, ZNF385C, ZNF408,
ZNF420, ZNF438, ZNF451, ZNF461, ZNF48, ZNF485, ZNF491, ZNF516, ZNF529, ZNF540, ZNF546, ZNF564, ZNF565, ZNF566, ZNF567, ZNF568, ZNF569, ZNF570, ZNF573, ZNF585A, ZNF585B, ZNF587B, ZNF599, ZNF605, ZNF607,
ZNF609, ZNF667, ZNF675, ZNF688, ZNF709, ZNF736, ZNF764, ZNF773, ZNF780A, ZNF780B, ZNF786, ZNF790, ZNF793, ZNF805, ZNF829, ZNF83, ZNF846, ZNHIT2, ZNHIT6, ZSCAN26, ZWILCH, ZZZ3

Transcription factor: ZNF320 (zinc finger protein 320)
